Organism: Gallus gallus
Source: Gene Ontology annotations
Aspect: molecular function
Evidence codes: IBA biological aspect of ancestor; IEA electronic annotation; ISS sequence or structural similarity

Genes annotated directly (1):
- PGP (phosphoglycolate phosphatase): enables, IBA; IEA; ISS

GO term: sn-glycerol 3-phosphatase activity
Catalysis of the reaction: H2O + sn-glycerol 3-phosphate = glycerol + phosphate.
Identifier: GO:0043136
Parent terms: is a phosphatase activity
